Pathway: VEGF signaling pathway
Species: Rattus norvegicus
Database: PANTHER Pathway, Enrichment Map gene sets
Identifier: P00056
Note: members projected from human orthologs

Genes (57):
Pik3c2b, Rac2, Braf, Prkcg, Pik3r1, Plcg2, Sphk1, Lpxn, Sh2d2a, Prkd2, Pik3c3, Akt1, Arhgap1, Mapkapk2, Hras, Prkci, Prkch, Ets1, Prkcq, Rac1, Prkcd, Mapk14, Map2k2, Raf1, Arhgap8,
Pik3cb, Pxn, Casp9, Nos3, Ptk2, Cryab, Prkca, Prkcz, Prr5, Pik3c2a, Hif1a, Prkd1, Shc2, Prkce, Mapkapk3, Prkd3, Mapk3, Sphk2, Pik3r2, Pik3cg, Pik3r3, Hspb1, Pla2g4a, Prkcb, Mapk1,
Araf, Vegfa, Tgfb1i1, Map2k1, Plcg1, Nras, Pik3cd
